Organism: Mus musculus
Source: MSigDB 2026.2.Mm, Mammalian Phenotype Ontology

Members (84):
- Camkv (CaM kinase-like vesicle-associated)
- Klrb1 (killer cell lectin-like receptor subfamily B member 1)
- Slc5a1 (solute carrier family 5 (sodium/glucose cotransporter), member 1)
- Slc9a3 (solute carrier family 9 (sodium/hydrogen exchanger), member 3)
- Tlx2 (T cell leukemia, homeobox 2)
- Slc4a4 (solute carrier family 4 (anion exchanger), member 4)
- Myoz1 (myozenin 1)
- Cdx2 (caudal type homeobox 2)
- Fads6 (fatty acid desaturase domain family, member 6)
- Pan3 (PAN3 poly(A) specific ribonuclease subunit)
- Slc22a4 (solute carrier family 22 (organic cation transporter), member 4)
- Wnt10b (WNT family member 10B)
- Thg1l (tRNA-histidine guanylyltransferase 1-like (S. cerevisiae))
- Vipr1 (vasoactive intestinal peptide receptor 1)
- Gper1 (G protein-coupled estrogen receptor 1)
- Irag1 (inositol 1,4,5-triphosphate receptor associated 1)
- Cyrib (CYFIP related Rac1 interactor B)
- Afdn (afadin, adherens junction formation factor)
- Ap2s1 (adaptor-related protein complex 2, sigma 1 subunit)
- Lmna (lamin A)
- Kit (Kit proto-oncogene receptor tyrosine kinase)
- Chsy1 (chondroitin sulfate synthase 1)
- Tmcc2 (transmembrane and coiled-coil domains 2)
- Crbn (cereblon)
- Zfp61 (zinc finger protein 61)
- Aspscr1 (ASPSCR1 tether for SLC2A4, UBX domain containing)
- Fgf9 (fibroblast growth factor 9)
- Gm14496 (predicted gene 14496)
- Ica1l (islet cell autoantigen 1-like)
- Runx3 (runt related transcription factor 3)
- Nr1h4 (nuclear receptor subfamily 1, group H, member 4)
- Slc9a8 (solute carrier family 9 (sodium/hydrogen exchanger), member 8)
- Tcf7l2 (transcription factor 7 like 2, T cell specific, HMG box)
- Ica1 (islet cell autoantigen 1)
- Fnip1 (folliculin interacting protein 1)
- 6820408C15Rik (RIKEN cDNA 6820408C15 gene)
- Tbl1xr1 (Tbl1x/y related 1)
- Nup35 (nucleoporin 35)
- Slc12a2 (solute carrier family 12, member 2)
- Il2rg (interleukin 2 receptor, gamma chain)
- Ctrc (chymotrypsin C)
- Fgfr2 (fibroblast growth factor receptor 2)
- Man2a1 (mannosidase 2, alpha 1)
- Kcnn4 (potassium intermediate/small conductance calcium-activated channel, subfamily N, member 4)
- Mllt10 (myeloid/lymphoid or mixed-lineage leukemia; translocated to, 10)
- Mgst2 (microsomal glutathione S-transferase 2)
- Gucy1b1 (guanylate cyclase 1, soluble, beta 1)
- Uqcrh (ubiquinol-cytochrome c reductase hinge protein)
- Pramel12 (PRAME like 12)
- Nfil3 (nuclear factor, interleukin 3, regulated)
- Kbtbd12 (kelch repeat and BTB (POZ) domain containing 12)
- Smad4 (SMAD family member 4)
- Fgf10 (fibroblast growth factor 10)
- Shfl (shiftless antiviral inhibitor of ribosomal frameshifting)
- Wrnip1 (Werner helicase interacting protein 1)
- C1qtnf1 (C1q and tumor necrosis factor related protein 1)
- Cftr (CF transmembrane conductance regulator)
- Slc49a4 (solute carrier family 49 member 4)
- Gopc (golgi associated PDZ and coiled-coil motif containing)
- Or1e1c (olfactory receptor family 1 subfamily E member 1C)
- Tmem248 (transmembrane protein 248)
- Six1 (sine oculis-related homeobox 1)
- Zfp398 (zinc finger protein 398)
- Srrm1 (serine/arginine repetitive matrix 1)
- Sema6c (sema domain, transmembrane domain (TM), and cytoplasmic domain, (semaphorin) 6C)
- Evc2 (EvC ciliary complex subunit 2)
- Prox2 (prospero homeobox 2)
- Cpne7 (copine VII)
- Casp2 (caspase 2)
- Scmh1 (Scm polycomb group homolog 1)
- Slc29a3 (solute carrier family 29 (nucleoside transporters), member 3)
- Cartpt (CART prepropeptide)
- Or1e32 (olfactory receptor family 1 subfamily E member 32)
- Clmp (CXADR-like membrane protein)
- Tlr4 (toll-like receptor 4)
- Ptgs1 (prostaglandin-endoperoxide synthase 1)
- Got2 (glutamatic-oxaloacetic transaminase 2, mitochondrial)
- Ubac2 (ubiquitin associated domain containing 2)
- Eppin (epididymal peptidase inhibitor)
- Efemp1 (epidermal growth factor-containing fibulin-like extracellular matrix protein 1)
- Nkx2-3 (NK2 homeobox 3)
- Cnr2 (cannabinoid receptor 2)
- Srpk3 (serine/arginine-rich protein specific kinase 3)
- Mlxipl (MLX interacting protein-like)

Gene set: MP_ABNORMAL_CECUM_MORPHOLOGY
any structural anomaly of the large sac at the ileum and large intestine junction
Exact source: MP:0000494
